Cbp3p-Cbp6 complex
Rattus norvegicus, Gene Ontology annotations

A protein complex located at the mitochondrial ribosome tunnel exit that is involved in efficient translation and protein complex assembly.

Identifier: GO:0061671
Parent terms: is a mitochondrial protein-containing complex
Aspect: cellular component
Evidence codes: IEA electronic annotation; ISO sequence orthology

Genes annotated directly (2):
- Uqcc1 (ubiquinol-cytochrome c reductase complex assembly factor 1): part of, IEA; ISO
- Uqcc2 (ubiquinol-cytochrome c reductase complex assembly factor 2): part of, ISO
